# regulation of homologous chromosome segregation

Organism: Rattus norvegicus
Source: Gene Ontology annotations
Aspect: biological process
Evidence codes: IEA electronic annotation; ISO sequence orthology; ISS sequence or structural similarity

Any process that modulates the rate, frequency, or extent of homologous chromosome segregation, the cell cycle process in which replicated homologous chromosomes are organized and then physically separated and apportioned to two sets during the first division of the meiotic cell cycle. Each replicated chromosome, composed of two sister chromatids, aligns at the cell equator, paired with its homologous partner; this pairing off, referred to as synapsis, permits genetic recombination. One homolog (both sister chromatids) of each morphologic type goes into each of the resulting chromosome sets.

Genes annotated directly (3):
- Iho1 (interactor of HORMAD1 1): involved in, ISO
- Hormad1 (HORMA domain containing 1): involved in, ISS; IEA; ISO
- C3h9orf78 (similar to human chromosome 9 open reading frame 78): involved in, ISO

Identifier: GO:0060629
Parent terms: is a regulation of chromosome segregation; is a regulation of reproductive process
Regulates: regulates homologous chromosome segregation
